MRPS5
Homo sapiens, Enrichr library BioPlex 2017

Set type: proteins that physically interact with the named protein or belong to its complex
Resource: http://bioplex.hms.harvard.edu/

Genes (30):
MRPS9, MRPS15, RBM42, DAP3, RPL6, HNRNPR, ZC3H3, RPS8, E4F1, ZNF263, MRPS23, MRPS33, MRPS18C, RPF1, PTCD3, MRPS2, AURKAIP1, TRA2A, ZNF331, ZBTB48, CCDC59, TRMT10B, PDGFB, MRPS26, ZFC3H1,
MRPS11, MRPS31, RPL18, MRPS34, MRPS27
